# Pancreatic carcinoma, familial

Organism: Homo sapiens
Source: Enrichr library DisGeNET
Set type: genes associated with a disease
Resource: https://www.disgenet.org

Genes (21):
- PALB2 (partner and localizer of BRCA2)
- MLH1 (mutL homolog 1)
- PALLD (palladin, cytoskeletal associated protein)
- ATM (ATM serine/threonine kinase)
- SMAD4 (SMAD family member 4)
- RNASEL (ribonuclease L)
- CFTR (CF transmembrane conductance regulator)
- CDKN2A (cyclin dependent kinase inhibitor 2A)
- PALD1 (phosphatase domain containing paladin 1)
- FANCG (FA complementation group G)
- CDKN1A (cyclin dependent kinase inhibitor 1A)
- CCND1 (cyclin D1)
- TP53 (tumor protein p53)
- BRCA2 (BRCA2 DNA repair associated)
- BRCA1 (BRCA1 DNA repair associated)
- FANCC (FA complementation group C)
- KRAS (KRas proto-oncogene, GTPase)
- MSH2 (mutS homolog 2)
- STK11 (serine/threonine kinase 11)
- SPINK1 (serine peptidase inhibitor Kazal type 1)
- CDK2 (cyclin dependent kinase 2)
